ATP-dependent protein folding chaperone
Sus scrofa, Gene Ontology annotations

Binding to a protein or a protein-containing complex to assist the protein folding process, driven by ATP hydrolysis.

Identifier: GO:0140662
Parent terms: is a protein folding chaperone; is a ATP-dependent activity
Aspect: molecular function
Evidence codes: IEA electronic annotation

Genes annotated directly: enables, IEA (21):
CLPX CCT6B A0A8W4FB86 DNAJA3 CCT6A TRAP1 CCT5 CCT8L2 LONP1 CCT8 HSP90AB1 CCT3 CCT7 CCT4 CCT2 TCP1 CCT6 HSP90AA1 A0A287BJA2 HSPD1 HSP90B1
